Gene set: Triangular Mouth
Species: Homo sapiens
Database: Harmonizome dataset DisGeNET Gene-Phenotype Associations
Description: The presence of a triangular form of the mouth. (Human Phenotype Ontology, HP_0000207)
Link: https://www.disgenet.org/browser/0/1/0/C1849341
Set type: phenotype
Association: gene-phenotype associations curated from genetic association studies
Measurement: genetic association by data aggregation from genome-wide association and other genetic association studies

Genes (14):
- DVL3 (dishevelled segment polarity protein 3)
- KIF7 (kinesin family member 7)
- NCAPG2 (non-SMC condensin II complex subunit G2)
- WNT5A (Wnt family member 5A)
- LAMB2 (laminin subunit beta 2)
- NXN (nucleoredoxin)
- GTPBP2 (GTP binding protein 2)
- BUB1B (BUB1 mitotic checkpoint serine/threonine kinase B)
- DVL1 (dishevelled segment polarity protein 1)
- TFAP2B (transcription factor AP-2 beta)
- COLQ (collagen like tail subunit of asymmetric acetylcholinesterase)
- PIGA (phosphatidylinositol glycan anchor biosynthesis class A)
- ERCC2 (ERCC excision repair 2, TFIIH core complex helicase subunit)
- ROR2 (ROR family WNT receptor 2)
